Transcription factor: MYC (MYC proto-oncogene, bHLH transcription factor) (part 3 of 5)
Species: Homo sapiens
Database: TFLink, small- and large-scale evidence

Targets, continued:
GJA5, HMGN3, ANKS6, DOC2A, ZNF530, SYPL1, FAM124B, TMT1A, LRRIQ3, SPATA33, ERG28, SH3D19, CCAR1, GRIA4, MTNR1A, CLCNKB, GNG8, F8, C1QBP, AIFM1, GAPDHS, MOSMO, AKIRIN2, GRM6, ACSL5,
KIF14, NAB2, CAPS, ZNF829, TRAJ40, SLC25A46, SGF29, TPD52L2, EBPL, GMFG, CCDC13, CPA2, TTC36, LANCL3, ZBTB16, FGF4, NRIP3, SKIC3, CDCP1, MT1H, NIT2, TAPBP, ZDHHC17, LY6G5B, DDO,
NAV2, MTM1, NDUFB4, MYOZ2, RPS12, SEMA3D, ASB2, MRPL41, OSBPL8, RNF157, OR6C65, TM4SF19, SOCS3, RESF1, ANO7, AP1B1, PDCD5, ZC3H11A, NKX1-1, SAE1, CLDN20, DPP7, SACK1H, CBX6, KCTD3,
KRT8, CSTL1, STAT1, AGMAT, ZNF699, NANS, DLL3, TRIM59, EEF1B2, SMARCA1, VASN, PCNX3, RHOA, SAYSD1, NOS1, GPR34, ANKRD10, PHF21A, SPRTN, TRMT9B, TMEM70, PSENEN, RPP30, RFESD, SS18,
BCR, FAM171A1, CLEC3B, ATP5PB, PCDH17, IAPP, ZNF197, ZC3H12A, TIMM9, SORCS3, A3GALT2, PLA2G2A, DPY19L4, ADGRA1, ADPRS, SOS2, TAX1BP3, IGSF21, NKX1-2, HMG20B, SESTD1, B3GNT6, C2orf15, GAPVD1, GTPBP4,
TNFAIP6, PMVK, CRISPLD2, GIT2, UTP23, TBK1, ZNF80, RNMT, BFSP1, PGP, PTCD1, CDIPT, IFITM1, SMARCD1, MAP3K7, C11orf52, DGKG, POP7, SNRPB, DPYS, GNL3L, SALL1, ELF1, MYLK, RBM41,
AASDH, GLT8D1, DEFB133, TTC38, EBNA1BP2, TDRD9, RSBN1L, ANO4, ZNF398, DHRS9, CDC25C, AQP7, ACVRL1, CD82, NUP93, ACADS, RMDN2, UBALD1, PGR, SVIL, NDEL1, TSPAN31, ANKRD60, RYR1, MATCAP2,
TRPM6, CORO7-PAM16, BCLAF1, BRCA2, KLHL25, CENPVL3, DOCK1, SSX2IP, ITGB2, ZMYND12, CSMD3, PREB, MAPK14, CYP2D6, WDR45, CBR4, OSR1, USHBP1, MRPL1, RPL12, TRIM15, SSPN, ERO1A, ADD1, CD180,
VAMP2, GDF11, SMIM10L2A, PDPK1, CCDC181, KCNK15, MANBAL, SNRNP27, MARCKSL1, PLIN4, SAG, GRPEL1, SLC25A14, PODN, ZNG1B, PTPRQ, SYT17, BCAS4, TCEAL2, POU2F1, STK11IP, ENPP1, PAX6, MINDY2, CYP2S1,
GATA2, CD19, SAMD15, CALHM3, LEO1, CNTNAP4, RTP2, SLC35G4, CPQ, ZNF721, NINL, SGK1, CYP3A4, ZNF254, CAMK2N1, RBX1, SLCO1A2, MKS1, SCNM1, GTSE1, ZNF98, CALM1, LPL, NLN, BACH2,
SLPI, PECAM1, WDR11, PTPN22, DHX9, SP1, TMCO6, FAM13C, CCDC50, LYPD2, CFAP57, NIPSNAP3A, TANC1, TMCC2, H2AC21, BLTP2, GATAD2A, HSF2BP, PP2D1, ACTL6A, GPR21, APCDD1, PARD6B, RNASEH2B, E2F5,
XIRP2, CFAP276, INTS14, BCL7B, SLC33A2, GBA2, PRMT2IP, IMPDH1, ISLR, SLC6A4, HMGN1, NAPSA, SDHC, NALF2, TFG, ZNF711, CYP26A1, LYLDT1, NOTCH2NLA, ACOT9, ZNF236, CNOT11, FKBP8, C6orf47, C2orf69,
WDR25, REX1BD, ANKRD28, MOSPD2, INSL4, OLR1, ADD2, MGAT1, CRABP1, BMP2K, CFTR, RAB19, ZNF749, TPM1, BMP3, ACVR1, MASP2, CFAP95, IK, ANO5, ZNF160, ZNF605, PIH1D2, UGT1A4, RHOQ,
POGZ, CLCN2, KMT2D, BPIFB1, CCDC27, CNKSR3, NIPSNAP1, TAGLN, RNF43, AADACL3, ABHD16B, CLDND1, IFT27, LYN, SLC6A15, CMIP, STIM1, ACP2, LY96, ABCC2, MEGF9, ACTL8, PRKCE, MRNIP, GLCCI1,
DNAJB14, SLC6A2, C1QTNF3, GLRB, TMEM95, RPRD1B, EIF4B, WDR7, ACOX3, GTF2IRD2B, IL20, NIT1, PRUNE1, CASC3, SGCB, TRABD, TEX53, SPTBN5, LRRC63, MYLIP, CAPN8, RIT2, C19orf81, LINGO1, SLC26A11,
PML, ZNF793, TECPR1, ZNF337, ACTL9, TRPV5, LRRC7, H1-4, COQ10A, CD300LB, ZNF155, BBS4, ARNT2, MMP7, ZBTB37, GOPC, TMEM135, TTL, MAGIX, PSMD12, MYBL1, DUSP13B, CNP, VAMP4, ZBTB38,
KCNH1, GPER1, NCEH1, PTPN9, PKD1L2, TSNAX-DISC1, SMARCE1, RAPGEF1, GNG12, JAML, CDC42EP4, COX5A, DKK4, MYCT1, TEX29, PLA2G2D, FILIP1, AVP, USP20, SCAMP4, SLC10A4, EFL1, PRG4, HTRA4, ZKSCAN8,
BARX2, ADAM23, ANKS1A, KCNJ6, PPP1R18, IRF6, ATP5MF-PTCD1, SMIM36, APBB3, ZNF48, RAVER1, DMXL2, DNM1, SMIM13, SLTM, ADAP2, RGS20, CAB39, VSTM5, TMEM87B, TAF12, ARHGEF10, FKBP11, ZFP64, ARL6,
NES, SMUG1, NIPBL, CCL14, DHFR2, SNUPN, TRIM65, CC2D2A, TUBB4B, ADAMTSL3, DBP, LDHAL6A, SERPINA12, NOMO1, CNR1, RTN4, DENND1A, TRAV6, MYDGF, RAD51D, ITGBL1, CENPF, NPY2R, ACSM1, RNF125,
MIS18A, IGSF1, IL20RB, RAB11FIP1, ANKRD24, SCRN1, EVI2B, ZNF414, EXOSC10, DUSP16, CNOT12, DRC2, ANP32E, GUCA2B, DES, DCUN1D4, ADA2, TTLL8, CBX3, ABHD14A-ACY1, INTS9, SUSD1, DRD3, DSC1, SLC41A1,
NKTR, PIGS, VAMP5, MSMB, TIMD4, PMAIP1, FXYD4, FARSA, PHC3, ATP13A2, SSH3, ARAP1, ANKRD62, FBXO11, GCAT, FPR2, RADIL, PRKG1, TPRA1, CDHR1, TMED5, SELENOW, POMK, INKA1, TMEM232,
DDX24, TSHZ1, INMT, TYW5, BRME1, NKX2-5, HSPB7, LSM10, NT5C1A, DRC11L, EPHB2, SV2B, HOMER3, GTF2IRD2, GRIP2, RASSF9, PRR23B, CDHR4, TMEM200B, USP31, MED1, FPR1, HEPH, TRBV29-1, MRPS34,
TOR1B, TAS2R39, KIF19, MTRFR, PPFIBP1, FAM120A2P, MAP3K8, POLB, L1CAM, EDA, CCDC169, DRC9, CHMP6, PDXP, IAH1, CCDC136, MRPS24, HMCN1, OR6J1, NARS2, ADCY9, SRPX, CYP3A43, EHD1, RPS26,
DPPA2, ERGIC1, PGAP3, SYT7, GPATCH1, BMS1, SEC61B, NBPF12, PARP9, GUCY1A1, PSTPIP1, TBC1D2B, MAPK8IP3, BHLHA15, OAF, HTR1E, DDX42, KRTAP10-12, ANKRD7, SLC43A2, CAPN9, ZNF689, ARHGAP5, DDA1, GPR148,
FAM167A, JPT2, VNN3P, OXA1L, TPP1, ACKR1, NRN1L, GOT1, CTSW, FLYWCH2, CCDC194, KLHL29, SDC3, MAP7, KIN, HIPK2, ZBTB34, ABR, ACAA2, MGAT4B, SLC39A8, ZAR1, MT-ATP6, VSIR, RAPGEF6,
DDHD2, ELP3, KLHL14, UTF1, AMPH, GKN2, MACC1, MED6, CNOT10, FAM9C, WDR91, C8B, CASP6, MEGF8, FREM2, CEP295NL, HES6, MAP2K4, AAGAB, GALR2, NSD2, CARD9, XKRX, PNPO, KRT12,
GRM2, TRAV8-3, ITGB5, SPAAR, SLC16A6, ENPP4, UQCC1, GARIN3, SMIM40, FAM13A, THTPA, FZD10, GBP7, ATF7IP2, BAZ1A, KRTAP29-1, B3GNT4, ATF7, LMNB2, SSNA1, ACTL7B, ZNF630, ZNF638, NKX2-2, OR51V1,
BRAT1, OR10Z1, CABP2, FBXL20, SAP130, GALR1, RAD1, MMP26, COTL1, TRABD2B, DONSON, CCDC8, TRAV13-2, TAFA1, SPTSSB, RBP4, KCNAB3, SLC37A3, ERLEC1, ARMC6, SPATA3, GREB1, GOSR2, ANTXR1, PAX3,
SLC8A1, GFUS, NFKBIA, COL12A1, DMXL1, RNPS1, ASIC1, PURG, CDH7, SHOC2, TNFSF18, NEK5, ETV2, GLRX2, MOBP, ZNF35, CA8, HCAR3, AP4S1, SULF2, IL26, NUP210L, CKAP2L, ZSWIM1, MKRN1,
HPX, HPF1, MAPK12, CDIN1, TSNAXIP1, DDOST, SART3, FAM50B, TMEM51, PPP2CB, ALG1, DDX4, TGIF2, ZAP70, PTK7, SMARCA2, JPH3, ENO1, CLCA1, CLP1, PFKL, RAB5A, LRRC4C, UBTF, FAM184B,
AHR, PIP4K2A, FAU, TCERG1, ZSCAN16, IGHV3-38, CHRDL2, ARIH2OS, CDH10, CPB1, PM20D2, AURKC, LIN7C, GPM6A, CEMIP, DXO, AMACR, MFAP1, AMOT, NOSTRIN, UBN1, AP4E1, ZNF552, PDGFRL, OLFM2,
PYCR1, TSC1, TBC1D8, TSPYL4, CHEK2, MMP28, PPP6R1, NUP210, SIGLEC9, PRKCG, TRHDE, IDUA, FREY1, PI16, LIPT2, PRR23E, EPHA1, INTS1, PNPLA6, CCL22, SACK1A, AGAP5, CBLL1, GPR137C, SLC67A2,
EDRF1, PYDC1, FRMD5, ARSI, PANO1, EML6, ATP23, PLD1, FXYD7, CIAPIN1, ZNF214, RANBP10, CCDC43, HYI, PIF1, C20orf141, IL36G, MAN2B2, RASA4, DHDH, ESF1, ABHD11, NAV1, ATF4, PFKFB4,
ROBO3, GRAMD1B, ATP1B3, RBM12B, TNFRSF17, CDCA3, CCNG2, ZNF28, MT1F, MICU1, SLC24A5, DNAH8, NT5M, NR1H3, TCP11L1, ABHD12B, ADAMTS4, TWSG1, ADAD1, TUBGCP4, SLC10A3, MFSD6, HECTD4, HEYL, YRDC,
HAL, AGT, SFMBT2, PON3, ZNF346, TOX2, ALKBH1, CDC40, GXYLT2, RD3L, CHRM3, CYREN, NEGR1, CD48, NFASC, ARHGAP42, WDR35, MEIOSIN, THAP5, LRRC32, SLC30A3, CPSF2, TUBA1C, SUGP2, TRAPPC6B,
CUL4A, GAL3ST1, GGPS1, MSC, NUDT16L1, OMA1, MAF, ZNF85, HDAC8, ZCCHC14, SDR42E1, SULT4A1, YIPF6, SND1, CDKAL1, GBGT1, C12orf76, PPP1R3E, PNLIPRP1, TSHZ3, CAVIN3, ZNF226, PMIS2, IGLV1-47, FAM24B,
CHST14, OR6M1, XG, PBX4, BMF, MUL1, TUBB2A, RPL37A, PCLAF, COP1, RIPK4, TPCN2, ARGLU1, IL2RG, PCDHGC5, MREG, IFNE, AMMECR1L, RARRES1, TMPRSS11A, RGS1, PRDX6, FAM237A, OPRL1, SCHIP1,
PKD1L3, RRAGC, TUBA4B, SYPL2, MOB2, ADH7, FXYD5, ATG13, CNGA2, DLL4, FAM89A, CENPS-CORT, GDF10, GUCA1B, RCN3, RPL29, BLTP3A, SLC3A1, KIF24, KIF26B, ZBTB3, NFE2L1, RAPGEF4, ARL6IP6, NDUFB6,
AP2B1, ATP6V1H, TRBV6-1, MFNG, CRACR2A, RAD9A, ADGRE3, MRE11, OR4E1, SLC25A29, NRP2, PRR15L, TRBJ2-1, NUTM1, TDRD7, TMEM150A, CFAP92, DDX28, FBXO25, SLC35F3, EXOSC1, HCN2, SCTR, AKAP8, CD7,
CCNJL, C1R, SAMTOR, IGHJ3, MACROD2, NPAS1, SLC5A2, LRRC10, SLC39A9, DRAP1, ARMCX2, RNF123, CNOT7, CHI3L2, SOX5, IDH1, PAK1IP1, GINS3, TEAD3, GPRASP2, HACD4, ZNF420, WDR88, DMAP1, AMN1,
TTC24, C1QTNF6, TAAR8, NPAS4, USP1, MALT1, GCGR, MATN2, ARHGEF6, CD27, HOXD13, CLIP2, C8G, ZKSCAN1, IGHV3-21, ITGB6, PDK4, NPHS1, RANBP6, TTC4, FGF16, CALML4, FRS2, EHD2, SHQ1,
IL6R, MCAT, CCN2, FGGY, EP300, FN3KRP, KMT2A, AEBP2, LIMK2, KLK14, GRAMD4, C3, NRARP, SNTG1, DMRTC2, CDK2AP2, IRX6, CAPN3, TRBV30, IL9R, KLHL28, CIB2, MYT1L, SAXO2, FAM53C,
CRIP1, BAK1, DGCR6L, FBXO5, FBXO4, APOC1, THOC2, BLTP1, PRPF19, BRAP, OR2L3, ADSS1, CSRNP2, NRDC, GAL3ST3, SRSF3, MRFAP1L1, NEDD1, DTL, GPR17, TBC1D9B, CDC42EP1, KLLN, KCNH6, MAGED1,
CYP2C9, SYNGAP1, SKA2, TMOD2, FIBP, CHST3, TENM3, BID, RPS16, ANXA3, THAP2, ADCK2, GATD1, SORBS1, F2RL1, ETNK1, DUXB, NAPEPLD, SYNPO2L, OXT, CNTNAP1, FEM1B, GPR183, H2AC18, DEDD,
ZNF212, DNAI3, PTH2, IGHV2-5, JAGN1, ASCC2, PCYT1A, FOXC1, IER3, SLC7A5, HDDC2, MLLT10, FERMT1, CD14, DLD, CD109, YWHAE, CACNB2, APBA1, RAB40B, CMTM7, PLCXD1, EDNRB, PARP1, SGSH,
CRYBG2, TAFA5, OFCC1, CHDH, FGF8, DAW1, PIP4K2B, PKP4, AMIGO1, HIF1AN, UBE2J1, ARL2, PLEKHM3, TMEM71, EFNA4, TRIM13, XTBD1, MDH1B, CRLS1, RELN, CETN1, SEC63, SFXN5, MCM5, MIMS2,
ERVFRD-1, PHLDA2, ACTR1A, IKZF1, CCKBR, UGCG, C5orf22, COL6A5, P4HA1, NME3, OR4N5, POM121L12, TBCD, RIC3, MTRES1, TSKS, TMPRSS6, APAF1, NRG2, H2BC11, ERF, NLGN1, ERCC8, CNOT8, SOX11,
PDCL, CD33, STYK1, KLK13, PPIB, PERCC1, MBTPS1, TLK1, TOP2B, ZNF296, RPS27A, KLHL20, COG1, ATAD3C, TBX6, ASF1B, LYSET, PRKG2, NCAM2, MNMIP1, IGFBP5, MID1IP1, ZNF875, SIT1, TAB2,
SGCD, IRX2-DT, PHACTR1, POLR1G, DGKQ, LRRC52, RAB12, VWC2, NPAS2, PRSS51, WIF1, AP1M1, GPRIN1, PUF60, LILRA5, TPD52L1, ALDOC, CLASRP, EDDM13, CCDC6, MTNR1B, HDAC9, ZBED3, BUB3, TTC19,
PDCD1LG2, MRO, MTCL3, ZNF207, ISL1, UBE2G2, CAVIN4, SMYD1, USP29, ASPDH, USPL1, SUSD2, SLC11A2, SPATA2, PLEKHD1, NOTCH4, IGLV3-1, SLC20A1, SMCHD1, BMPR1B, CREBRF, FAHD1, ACVR1B, WWTR1, TLR6,
SLC60A2, TECTB, ST3GAL2, IQUB, IL16, ANKRD33B, RBM15, TRIM28, KLHL41, RASGRP1, SPIC, EP400, DERA, PNRC2, LDB1, SCNN1B, RILPL1, SLC51A, RCBTB1, HSBP1L1, CYB5R5, EPC1, DCLRE1C, MEF2A, SLC12A7,
DISC1, MYO9B, STUB1, EEF1AKMT4-ECE2, SLC25A27, NPAS3, C13orf46, SEC14L3, EGFLAM, HSPB2, SDC2, IL40, WNK4, LINC02694, KLC2, UBQLN2, PTBP1, REC114, IL5RA, INTS4, SERPINB8, MYCL, RNF183, DYNLRB2, VAX2,
TMIGD1, TAL2, TCP11L2, TMEM236, IGBP1, CDAN1, GPR87, DBH, BICD2, FBXO34, ZNF362, CDH4, ZFP57, ARL14EP, PXT1, BCL9, CNBD2, MMS19, ATG9A, ARHGEF10L, PBRM1, UGT1A1, MYO5B, ZER1, CLIC4,
ARSK, TRA2B, TRAV12-3, UAP1, MICAL1, CDK5RAP1, ACKR3, SLC22A17, KLHDC2, SLC9C1, LPIN1, RBCK1, IGHD3-3, THRSP, FIGN, LINS1, ASPHD2, GNG5, KIAA1755, TMLHE, NKAIN1, GNG3, MTF2, ID1, TARS1,
DNAJC10, AKAP1, EPC2, PROS1, CLNS1A, FGFBP3, PBK, IFITM5, LOC100505841, ZSCAN21, ESRP1, TSPYL1, NCKAP5L, BTNL9, DDR2, NSD3, NR4A1, COL22A1, PYM1, MBLAC1, DEFB129, IGLV4-60, PAH, LINGO4, KCNK12,
SLCO3A1, DUSP14, MOV10L1, EPPK1, PCMT1, SGO2, TARBP2, RIN1, TXNL4A, SASH3, PTGDR, FTMT, GNAQ, MTIF2, MYRFL, SETDB2, COPS6, SLC2A10, NAT9, BAG6, FAM107A, GDF3, RNF34, MICAL2, CISH,
SBK2, PTGR2, KIF16B, TSPOAP1, IFNA14, ZFAND1, MPPED1, CCNA1, ZC3H3, IRAG2, GLIS3, CCDC12, ATAD3A, NR1D2, PHGR1, NT5DC2, HBQ1, MYO5A, ASB13, NOP58, MRPL52, RAP2A, DNAJC18, TMEFF2, ISG20,
ESPN, ATP5PF, TEC, SLC37A2, RAB18, C3orf70, TMEM41A, MFN2, MED13, TIGD5, HTR6, RPS6KA5, EXOC3L1, SLC26A1, MPI, EPB41L3, S100A6, UBA1, RAB39A, HEBP2, KCNE3, COX19, HNRNPLL, WDR31, SYT1,
DUSP5, CXorf58, DOCK2, UBAC1, EIF2D, CHADL, BFSP2, SNTN, CXCL2, ITGB1BP2, PGLS, C5orf58, PHPT1, ATXN7L1, SLC35B4, C19orf12, TMC5, OR5H2, RBPJ, EED, CAMK1, LBR, PHOX2A, PLEKHF2, TAPBPL,
CDK7, SKAP1, SCAMP5, C18orf32, LHX8, PARM1, ZNF486, TDRD10, CRPPA, NDUFB5, HNRNPUL2, KIAA0319, SLC26A10P, SHOX, S100B, CTR9, TSLIG1, PLEKHH3, ELOVL5, MECP2, SRI, ARHGAP40, TMEM243, TIMM21, ZNF407,
EIF4A3, ANO6, GBE1, RAPGEF5, SKIL, ZGPAT, DNAH12, HLA-C, ZBTB7C, C3orf62, ARL16, IGFBP4, SEC14L4, HSPA13, ZNF768, GLOD5, SEMA5B, ANK3, MRPL12, TSPAN17, EVL, CPNE9, PRPF6, GABARAPL1, ANGPT2,
IFNLR1, ARG2, SNAP47, DAB2, EEF1E1, ZNF789, PTGER3, PKLR, C11orf21, WDR13, TRPM8, ADAM22, CCDC66, TRMT10A, REDIC1, FUT7, ANTXR2, PCDH12, MAP3K12, GPR62, TMEM185A, PMM2, MRPS33, PRRG1, SYDE2,
MR1, FOXD2, CCND2, STAU2, RHBDL3, RPS10-NUDT3, RTEL1-TNFRSF6B, NMU, C2CD2L, ZNF106, CAPN7, ZSCAN30, SETD7, MCUB, RAB23, CFAP45, UTP14A, ELOB, SYNJ2BP, FHIT, USF2, KBTBD6, PARD3, TEX38, PPP1R14C,
TMPPE, CXCL16, NHLH2, CEP85L, ZNF382, AMOTL2, PLA2G4F, AGRN, CAMK2D, SQLE, ZFHX4, FOXB2, PIGL, SDSL, PCDHGA3, DCDC2B, NCOA3, USP38, FRRS1, CA9, MRI1, PNP, CCNK, KMT2E, BCL2L11,
FIGNL2, USP32, APOM, TUT1, WNT7A, SLC30A5, TRIM42, FBXL5, RBM48, NEUROG3, ZNF177, FILIP1L, ARHGAP6, SYTL3, RIMOC1, FAM25C, IQGAP1, REPS2, ALDH8A1, AQP8, NELFA, CRB3, PFKFB2, NRGN, VPS37A,
P3H3, PRKCSH, TUBGCP2, MARCKS, WIPI2, FKBP7, ERVK3-1, PHOX2B, PPP1R27, DCP2, RDH10, EIF4G3, RPL6, GSDMB, STMN1, HACE1, TMEM186, TTC28, UBE2D1, HOXD10, FAP, MRPL16, RECQL, SLC75A1, ALDH6A1,
RNF186, VSIG10, SEPTIN2, DTYMK, IL27RA, FLII, PSMB6, HOXA5, IL18, CNOT3, NHS, GPN3, SLC43A3, ZNF862, CSH2, NACA2, CELF2, SOX1, LSM8, ACSS2, SIN3B, KCNS1, LOC441493, CEACAM3, DNMT1,
PRKRIP1, KRT10-AS1, CNPPD1, CLINT1, PRTN3, USP10, ATP8A2, MLLT3, JRKL, GPHB5, DCLRE1A, ACOT11, TPI1, CMTM4, SUMO4, EVPL, MRPL35, TSR3, EDEM3, MST1R, IFT43, CPNE5, HSD17B10, ZNF727, ZFP69,
ADCK1, BCL3, NRSN2, PDE3A, A1BG, DBI, TBC1D7, TMEM255B, ARHGEF18, HSPA1L, COX6C, IQCC, PTPN1, CRNKL1, IFFO2, ABHD5, FCRL5, ANKRD34A, ILDR1, SPTBN4, PDIA5, PCDH9, ANGPTL1, CBX2, SLC25A25,
TFR2, PIGC, CHD7, VWA3B, PTGFRN, PNMA8B, HSD3B7, NPIPA9, ZNF367, GPS2, PYGB, GAS7, ZHX1-C8orf76, FCHO2, VEGFA, SLC36A1, MYADML2, PCSK6, GPR157, MBIP, GABRQ, CD37, SRSF2, AP5M1, MZT2B,
SRPX2, PSAT1, FBXL18, C19orf38, SLC24A2, IGLV9-49, OSGIN2, HOXA2, AGA, DPT, NETO2, PXDC1, G6PD, MKX, HAPLN2, TRAM2, SPATA32, CR1L, CHMP4A, WEE1, GARIN5A, ANAPC10, ABLIM1, P3R3URF, RTF1,
PRKAR2A, GOLT1A, MRPL23, CPSF4, TCAIM, TICAM2, TAP1, ZC3H7A, TP53INP2, CMTM1, ZNF397, GK5, JAKMIP3, FOSB, SRCAP, TNFRSF13C, PDK2, ABCA2, FLYWCH1, GFI1B, FAAH, WDR72, SBSN, LIF, CHRNA4,
OR51A2, THEM5, MBD3, STX16, VGLL2, LRCH1, NPR3, CCNDBP1, EPB41L4B, HSF5, NEK9, HES5, IFNB1, ADAMTS10, CASD1, CCDC138, KCNN2, IL32, NUBP2, ENO3, ARHGAP39, TRAV3, C17orf75, SLC25A34, TAS2R41,
ATOSA, TSPAN12, TGM1, DYNLT2B, CKM, DCDC2C, AREL1, FBXO42, ZNF544, RPL11, FBXO38, LYZ, ZNF628, GPR176, ONECUT1, LYRM7, PPP1R11, CNTROB, MYO1C, NUDT6, ZSCAN31, SCD, FMNL1, FGF5, PLA2R1,
PENK, CREBBP, THYN1, PRAG1, CR2, MYCBP2, CTPS2, ZNF524, SPATA31F3, PXDNL, GUCY2D, DYDC2, LCK, LHX5, SCT, IGFL4, MAP2K7, PRDM5, SDHD, GPR108, GCKR, MRPS5, SNX27, FDFT1, XIRP1,
ZNF491, PDAP1, RIPOR3, ZNF485, MAP1S, MAPK15, GAPT, SMIM18, PEX2, PAPOLB, LSG1, IGLV2-11, SLC38A11, DMBT1, FAM180A, JUN, WDR64, LTBP1, TCF7, HOXB1, RUMY1, SNX19, ZNF682, BORCS7-ASMT, HIBCH,
LDB3, IL15RA, ZNF665, HYAL3, NAA30, PLAAT3, STMN3, ZFP36, TNFRSF8, WDSUB1, DMRT1, TSPAN10, MSH6, MROH2B, RPS11, TRMT2B, WDR89, MON2, H2AC14, NCOA4, FOXJ2, COA1, NOP16, DEPDC7, MAGED2,
KCTD19, ZNF565, OVOL2, FANK1, RNF44, SORBS2, MDM4, EIF5A2, KAT14, HOXA1, SLC47A1, ANKRD35, PRKAG3, MTMR7, FBXO9, ACTN3, TMEM139, SNAPIN, CD96, LSM1, AXIN2, SEMA6C, MS4A7, POP1, PARP4,
GOLGA3, STK4, GJB5, MAP3K5, ALDH3B1, EEF1D, STX19, SLC4A7, DYNLT2, PPP2R2D, RGS11, ADSL, NMNAT1, ZNF266, MTMR3, SHISA4, IRGC, NFATC4, DTX4, GASK1A, DDB1, ATF6, SLC2A11, COXFA4, ZNF391,
SHLD3, AK9, CEACAM19, CTTNBP2NL, GPR55, NCBP2L, ATP2B3, SERTM1, CLDN7, MYO1F, SARNP, ARHGAP32, APOC2, FCAMR, POC1B, UBE2E2, MARS1, RHOC, GINM1, DPY19L2, UBR5, GTF2A1, KIF1A, SEMA3G, FAR1,
ZNF418, TMX3, UGT2B11, CNMD, NME7, HPSE, TSSC4, PDGFRA, LRTM2, SCG2, WRNIP1, IGSF9, ATP6V0A1, MUC19, TBC1D30, PAIP2, DOCK6, ZSCAN20, PIGZ, KLHL3, MARCHF11, RNPC3, SMIM24, RNASE11, OR1J1,
SLC5A5, CPM, PAQR7, ACP1, KCNA1, BTBD3, CAPN5, DACT1, FOXS1, TRBJ2-3, FHIP2A, TREM2, FHOD3, MKRN3, EFCAB8, CAPN13, TEDC1, CEP83, SERPINB5, NADSYN1, ZNF701, PEX5, TRAJ45, LRRC74B, SLC26A2,
DDI2, SLIT2, ADRM1, KARS1, MRPS25, SCNN1G, ZNF277, MORC4, DHRS4L2, ABCB10, EFHD2, TONSL, EMX2, LRFN5, SPATA31F1, PTGDS, GLYR1, TRAJ35, HSD17B11, PDZRN4, CALML5, CITED2, ASGR2, CHMP5, MITD1,
UBAC2, POTEF, EEF2KMT, MSN, YEATS2, HMX2, EFEMP1, TCEA3, CD81, CNFN, CMC1, WFDC10A, NDST1, SHISA8, SPATA22, C1orf105, IGFBP2, CCM2L, MAGI1, EIF4A1, NIPSNAP2, COL6A1, UBE2C, HKDC1, NR4A3,
DHRS7B, GIMAP7, AGAP3, CDON, SIPA1, CDH18, TLX3, FRAT1, CXXC1, SPINK4, TNNI3K, RAC3, ENAM, CNOT4, ASPM, HRCT1, DSCR8, PAG1, EFNB2, PRELID2, PEX5L, ABHD18, NUAK1, BPIFB3, RAB28,
FGFRL1, UTS2, CD53, SLAIN1, ADAM33, MT-ATP8, TUBB, SLC8B1, TMEM8B, COX15, GARNL3, RPL36, CPTP, TGFB1I1, TPCN1, GUCA1A, BPIFB6, NTS, CCDC177, HSD17B14, ACBD4, MAN1A2, TM6SF2, ABCG4, CFAP52,
CYP2J2, TMEM229A, CD58, GAB3, PCDHA10, ARID4A, RASL12, UBTD2, TRAJ9, AKR1B1, CBX8, PAX5, USB1, IL12B, UGT2B10, ICAM5, ANKRD49, SPAG6, MOK, COX5B, AP1M2, RB1, SWT1, SPATA31G1, CD63,
TBL1XR1, SCGB1D1, ASPN, DYM, SSRP1, LRRC46, CD40, SYNPO, OPHN1, TRAV38-2DV8, OAS1, ARL6IP5, LPA, ATP2B2, SERINC4, SYNE2, DLX5, SACK1E, MS4A4E, AZI2, PARD6A, CTCFL, CACNG4, SH2D1B, GRIN2C,
THSD4, CT45A1, CMTM8, GLB1L, PDE12, ADGRE5, EPB41L1, ENY2, ITGAL, PDE9A, CDKN2B, BARHL2, APLF, VPS26B, PLK5, KRABD4, RPL30, SLC71A2, AGK, GAS6, HOXB6, ITFG2, WDR76, DPH2, HGH1,
ZNF697, ACRBP, WTIP, TMPRSS7, ACE, RAB31, UBXN7, ARL4C, BAHD1, CYP4X1, MT3, RGR, ATP2B1, ZNF527, KCNS2, ST6GAL2, BTG4, ZBTB2, C20orf204, C8orf33, BEND3, PRICKLE2, ATOSB, IGFBP7, ZNF639,
AGGF1, SV2C, UPK3B, COPS5, REXO1, CHD1, SENP8, FBXO27, CALCB, NUPR2, TTPAL, EDC3, CAMTA1, BNIP3, SERPINB12, INF2, DSTN, FFAR1, NEDD8, HHEX, ALG11, FTCDNL1, ARHGEF26, IGLV3-10, SPAG5,
ACSBG2, SENP5, FAM13B, CNOT9, KIRREL2, SMTNL2, LILRA4, FOLR1, SETD1B, LCORL, MRM1, C2orf80, PGC, CACYBP, PSME3IP1, MTPAP, SFTPA1, BCAP31, SLC9A6, AOC2, ACVR2B, SAMD9, GCNT3, RSPO2, ASB10,
SH3BGRL2, NFKBID, RCN1, CCDC184, KCNJ15, TRAV23DV6, PPP2R3A, N4BP1, TSPYL5, RNF170, ERP27, TET2, MXD3, WDCP, TAF11, SPINT1, KRABD3, TRIM44, TLE6, PRXL2C, L3MBTL2, DEFB115, ULK4, RTBDN, CDX1,
RPL18, GXYLT1, KLHL30, MCM4, SCAI, TRIM61, HBG2, TTC39B, PGAP4, LMO3, PRKCQ, CCDC182, LATS2, DDX25, PTGS2, ARHGAP26, SHLD2, PNLDC1, PREP, CYB561D2, CRK, PCDH8, FAM194C, ANK1, CGNL1,
SALL4, CSF1R, MASP1, ZNF556, TCEAL9, NFX1, GNAT1, RALGDS, ATP2A1, JHY, COL4A2, ZNF521, MEX3B, PFDN6, RTL6, PDE6B, ASS1, SMYD5, DYRK1A, CTTN, ESCO1, MRPL50, SLC49A4, PLPP2, GPRC5A,
AK5, TTC22, CD99L2, BCORL1, CPT1B, RIOK3, ACTR2, EGFL7, C1QC, SAA1, CDC27, RBMXL2, RTL1, TEX55, SBK1, SNTB1, MORN4, TANGO6, EFCAB3, CHUK, CIBAR1, SLC35G5, AHCY, ZNF595, CFL1,
RPS15A, TUBB3, PPP1R36, GABARAPL2, ZNRF2, ZNF428, FAM25A, DMBX1, KYNU, MMP21, TEX51, AP1G1, SPATA31H1, DAND5, TCAF1, HSPB2-C11orf52, HOATZ, PLSCR1, GSG1, FEZF1, CALR3, PKN2, RICTOR, VPS37D, RNF214,
ZNF503, C11orf71, PSMB2, PFKM, ZNF831, LUC7L3, PFDN1, TIMM23, MRPL27, ASIP, MITF, EMC2, ERLIN1, NDUFS3, MEX3D, CLEC18C, TMEM14A, PDE7B, CHSY1, EIF2S3B, PPP2R1A, ACP5, USP30, ATP6V0D1, SSPOP,
ST6GALNAC6, KIAA1217, VPS16, CDNF, GABRB2, ZG16, IL17RA, TGIF2-RAB5IF, NAXE, AP2A2, PRH1, ARPC1A, RASSF3, TP53BP2, ATL3, GPC5, ARID1B, HSF2, DLG1, CWF19L2, CERT1, GPX7, AGXT, CRIPT, DSG2,
REEP6, CCDC144NL, CHAMP1, GAMT, MMP12, MARK2, TMEM86B, KCNT1, SLC25A51, KCNK13, STX17, SCG5, DCLK3, NUP58, SSR3, ARMH1, CFAP251, PSMA1, SFXN3, KRTAP12-2, GNAI3, SMIM22, TGM6, GINS4, RPS19BP1,
SLC66A1LP, TSPEAR, DDB2, HCN4, ZDHHC15, OMD, SMAD4, RTL10, UNC119, KAT2A, THBS2, TUNAR, FHAD1, APOBEC3G, POU4F3, RNF38, HEXA, SELENOF, RHBG, STEAP1, NXPH3, IDO1, POMP, GEN1, PTPRZ1,
CLDN11, CCDC93, PFKFB1, ZNF600, ZNF233, ARL8A, ZNF566, CNNM1, STAU1, PAX1, UTP4, ADGRF5, ASAH1, RAX, TUT4, TMPRSS15, CEP95, MRGPRD, KRTAP10-5, PCGF6, TTI2, ZNF578, JUP, TRIM25, RBM23,
ARID2, KRTAP4-6, DUSP2, HELZ, FUT5, KRT15, MADD, POFUT2, TMEM132D, OTUB2, CCDC148, ZNF624, DAGLB, WRAP73, FUZ, ARFIP1, MRPS15, MTMR10, GSTZ1, PIK3CD, NCOA6, NKX6-1, CXADR, MED18, HELT,
GSC2, C6orf62, ALOX12, EPCAM, ANKRD37, GABRA2, CRY2, DPP8, HSD11B2, CEP72, IFNA8, ISCA2, PTPN7, ME1, TRAJ38, INTU, NR6A1, DAZAP1, RENBP, CCZ1, SINHCAF, HTR2C, SERTAD1, C21orf58, GNA11,
SFT2D2, GPR88, SEC61A1, ATP8B2, MPC1L, KPRP, PHYHIPL, NKX6-2, XKR3, SEMA6A, DOC2B, PLPPR5, FAHD2B, ITGAD, DUSP3, GAD2, LSP1, PTP4A3, ARHGEF11, PPTC7, RRP15, STRIP2, RER1, UBE2N, TEAD2,
HSF4, HDX, SLC38A5, FAM193A, PAGE5, ALKBH3, KRABD5, LRIG1, XPNPEP2, HAPLN3, DYNC2LI1, PXN, IST1, KRAS, MTRNR2L4, CHST10, ZNF714, PPEF1, WDR54, GK, ITGB4, SPRY3, PUS1, SEM1, ACY1,
CPSF3, LPAR6, ATRN, CIMAP1C, N4BP2L1, VPREB3, SEMA4D, USP11, NAXD, NUP160, ARAF, LAMTOR2, PPP1R3D, ZNF708, PCDH7, ADGRG2, CDKL3, NOL3, ACADL, CASTOR3P, ADAM30, SLC25A43, CD74, PIGY, POLRMT,
DTX3, BIVM, IRAK1, GPR65, OR10T2, GPR75, CAPN15, PLAAT5, NOX4, AFG3L2, IFT88, MGST2, GUCY1B1, NDC1, SH3GL1, ST7L, B3GALT2, NBR1, STEAP3, PARP12, MRPS11, EPGN, KMT2C, OXR1, SRRM5,
CWC15, OR6F1, KDM5C, SNRPD1, ZNF425, EP400P1, CTDNEP1, LPIN2, ATXN2, NAGA, FAH, AATF, PKN1, RAB17, TMEM129, APCDD1L, ULK1, ZNF385B, CYB5B, CBL, LMAN1, LMTK3, ZBTB45, RNF40, MYRIP,
RSPO3, GAP43, TNFRSF10D, RAP2C, AZIN2, HEBP1, TP53AIP1, DNAJC12, GCLC, H2BC3, ZSCAN10, GRWD1, NOP14, CHRM1, SGTA, CIMAP1B, ACOT2, COPZ2, DCT, NDUFA10, XPOT, DCTPP1, RPL34, DLST, FZD6,
SLC35D2, SPTA1, YEATS4, TRPV4, BBIP1, ADH1C, CRELD2, NOSIP, PTPN14, GALC, LRFN3, MSANTD4, GCNT2, TIMM17A, ENSA, SLC30A2, LMLN, P2RY2, NRAS, TMEM192, ATG9B, CDC26, GSG1L, PCDHGA12, IGHV1OR21-1,
PSKH1, FLACC1, TRAV10, COQ7, SHCBP1, PSMA2, JKAMP, PIWIL1, ZNF493, TIGD4, MFF, STC1, ADGRF2P, SMARCA5, PPRC1, GEMIN5, ZNF696, COL18A1, SCAF4, EPHA5, TBC1D23, RNASE7, SLC6A12, PSMD2, NXNL2,
RAI14, CDC20B, PRPH, TMEM179, TRAC, ZNF69, HAT1, XK, SERTAD2, B4GALNT2, SGCE, ZC4H2, LEP, TPRG1L, PERM1, HMGA2, POLR1F, PTPRU, SIGMAR1, ASNS, SLC25A45, CSPG4, STIMATE, CYP4F12, RHBDD3,
CHRNA6, IPO4, TAF1, GDA, PARP2, ENTPD3, FAM216B, OPTC, NACC1, SPEM3, LIMCH1, BCL7C, MAN1B1, PPP3CC, DNMBP, IL38, SPECC1L, MAGOHB, PDX1, ZNF562, TRIM72, FIZ1, TAS1R1, IGSF5, VSTM4,
CTSE, RPTOR, NME2, CLHC1, FMC1, BZW2, LCN6, PPM1L, SF3B4, FAM47E, KIAA0232, NECAP2, ZNHIT6, TRAF6, TREX1, ETFBKMT, SUSD3, SCUBE2, TCHH, LMCD1, TUFM, PPBP, PALS1, TMEM239, TUBGCP6,
TMEM108, DOCK4, TUSC3, PIKFYVE, NTRK2, TRAJ42, PPP1R12C, COMMD5, FCER1G, CEP192, HERC4, PRELID3B, ZNF248, ARV1, DNTTIP2, DNAJC27, ATP6AP1L, NUTF2, KCNT2, TMEM247, DHX35, RPL14, RPL18A, TRPS1, INTS2,
RUSC2, TAF2, IKZF5, SPEM2, MALSU1, BOK, SUN3, KTI12, HRC, VWCE, UBA2, SCGB2A1, PUS7, AIRE, LMAN2L, PES1, BIRC3, ANKRD26, SCARF2, SLC7A11, RPL7A, NEK7, WDR37, TCEA1, DENND2B,
NTRK1, RXYLT1, C10orf90, PTDSS1, FABP9, ARHGDIA, ADAMTS18, CALHM5, DNAJC22, GJA1, FYCO1, ZNF45, ZNF569, FSIP1, SLC4A9, ATAD5, RNF145, MOB4, AHCTF1, SMLR1, ANKLE1, ZNF213, TRAPPC12, GLG1, PFDN2,
GSTM1, ZNF268, BCL2L13, TRIM5, RBM11, MTFR1, MMP25, C1GALT1C1, NMT2, FLOT2, NLRP14, ZNF878, PPIE, DCHS2, ENO4, RSAD1, BORA, SAXO4, MYSM1, EPN2, C8orf76, FOXD1, CRYBG3, ABHD17C, PPP2R1B,
SIPA1L1, ALG14, UBXN10, FAM170B, EIF1, HAUS8, DOK5, GCM1, SAMD10, SNRK, SCYGR1, ALG6, MAPK6, IRAK1BP1, CCDC110, C9orf57, C14orf180, NABP2, APOB, CABP4, RYR2, SEZ6L2, SERPINI1, ENTR1, ZNF341,
KANK1, DUSP4, SRPRA, AGR3, EPHX3, MMAB, IL36B, MEFV, SLC6A7, RUFY4, MADCAM1, SGK3, ISX, KLK5, BNIP2, RIC8A, AGO2, MIEF2, RTN2, SYNCRIP, TM4SF4, XKR9, DENND1B, LARGE2, MARCHF5,
CEP85, WIPF3, SLU7, UMPS, TARS2, STX12, BPIFB2, POFUT1, TAGLN3, ACTN4, GPR146, KNG1, LHFPL2, LARP6, PELI3, C1orf56, CNGA1, UBOX5, SPTLC1, FBXL19, XRN2, FANCC, MYOD1, MCTP2, PAK1,
MFHAS1, MAP4, ENOX2, GTF3C1, RUNDC1, DNAJC11, IZUMO4, AP4M1, TUBB6, CEP68, EME2, TMEM107, HBZ, TXLNB, USP15, LOC402624, CIMIP6, PITPNC1, MAB21L4, KAT6B, KCNE4, NXPE2, ACACB, TBC1D24, SLAIN2,
EZHIP, H2BW2, ATP1A4, KREMEN2, IGLV3-9, DOCK8-AS1, CSNK2A3, FAM20A, TMEM254, LOC400499, ATP6V1D, MTUS1, CRTAM, NAP1L1, MED13L, BTG3, MRPL51, SOX8, TMOD3, HCN3, DAPP1, PROSER2, MCTP1, RTN4R, YIPF1,
ZNF695, CDK5RAP3, DUS3L, TEX36, MXD4, ERFE, AHSG, UAP1L1, METTL14, C1orf53, GPR101, LMX1B, CNTNAP2, LSR, DOK2, CTDSP2, IVD, RTN4IP1, PPP1R12A, CD226, ATP1A3, CCL27, TAF9, SLC35E3, CIROZ,
METRNL, GLIS2, SLC12A9, ADGRG3, TULP2, SLC16A4, F3, NEK1, CASP4, SEPTIN4, WNT8A, DYTN, ACOT8, SLC17A3, RAE1, C20orf144, ZNF431, TRIO, FAM20B, DLGAP2, RELA, DCAF5, GNG14, AGPAT4, SNX31,
SCAMP3, PTPRJ, PAQR5, TRAJ46, ACTMAP, ST6GALNAC5, OCSTAMP, UTP11, CSKMT, LDOC1, PGM5, PYGL, USP39, NPBWR2, KRTAP20-4, WDR81, GSTM3, PHLDA1, RALGAPB, TTC12, CCNA2, METTL25, OR52E5, FAM151B, KGD4,
CMSS1, ZNF19, PLEKHA7, OR2AK2, FUOM, NECTIN4, PCBP3, TRIM45, PNKP, AIRIM, CCDC87, MMD, DPH5, TM9SF2, LPCAT4, RYK, IL1RN, DHRS7, TRAV26-1, INO80B-WBP1, LLGL1, EEF1AKMT1, CORO2B, PAK6, TMEM143,
PNMT, FMR1NB, NMRK2, CHRM4, RWDD3, SMPDL3A, DNAJB1, CMAS, CCNF, WDR4, FZR1, ECH1, CHTF18, CCDC127, TUBA1B, TMEM255A, BRD9, CAND2, TACR1, BSPRY, TUB, HILPDA, CIAO2A, EDDM3B, C11orf16,
LTA, EIF2B3, STK17A, SIAH1, HSPB8, VANGL1, NNMT, HGS, EIF2AK3, FMOD, TRIM52, AP1S2, PAXIP1, ARHGAP12, FBXW9, G3BP2, ANKHD1, MCEMP1, KRTAP10-6, ATP8B1, ADCY10, CBLC, DCTD, SLC27A4, TRIM34,
KNCN, SH2D2A, BMAL1, WDR20, DRG2, RBMX2, SLC35D4, TNFSF9, WDR6, CLCN7, ACOT4, NUPR1, UGT1A7, SYNGR3, FAM240C, PSMG2, FUT3, MMP14, TBX20, KIAA1549L, CHAD, ZNF512, OSBPL9, CUL7, RNF41,
LILRB4, OCIAD2, PCGF5, GJE1, SNX9, ZDHHC21, HNRNPH2, AFF3, VPS13C, ZPBP2, SUV39H1, FUNDC1, ZNF26, DBF4B, GPR33, RFC4, ARL8B, LRRC57, SRP68, CAAP1, CASQ2, ZNF669, KLK4, HOXC13, ARPC4-TTLL3,
DIO3, GIP, DIP2C-AS1, CENPO, UGT2B7, STIP1, MED8, MORF4L1, FSIP2, PDZK1IP1, ITGB1BP1, PEX11B, PAQR4, TM6SF1, TMEM231, OSBPL7, NME6, LRRFIP2, MTCL2, TAPT1, SMARCD2, KPNA7, ZNF101, RIPK2, TMEM25,
HS3ST3A1, APOBEC3H, PHF5A, TNKS, OXTR, NSUN4, RWDD4, ANKRD30B, C17orf67, MET, RMI1, SUGP1, LAMP3, FOXP3, CYCS, LAMC3, KDM2A, MUC1, ADISSP, CUL5, INS-IGF2, ADAM15, PRR27, OR2D2, WARS2,
AURKB, ASIC4, SPATA24, CFAP184, MDH1, STK33, MRPL11, CACNA2D3, SLCO2B1, AP5S1, CRMP1, WRAP53, ATXN3, TGM7, POLD3, STK39, CENPE, SYTL2, NUDT16, CLGN, TGFBR1, TNKS2, KLHL31, SLC36A4, PTPDC1,
TMEM275, RBM19, MAJIN, MIA3, NKX3-2, NRL, FABP4, CYP4F11, HIPK3, DEFB121, QTMAN, KCNK7, ZDHHC3, TEX2, CCR9, SYDE1, WASF2, GBA1, TMEM61, H2BC13, GPI, CLMN, ZNF705EP, MVD, ARID5A,
VIL1, ZBTB9, TSFM, CLOCK, CAMK2N2, P4HB, RBM45, VRK1, NRXN2, PEAR1, CALU, ZNF587, KLRF2, B3GNT8, PPARGC1A, PRRT1, GPD2, ACAD11, PYGO2, TNK1, H2AX, NOLC1, DYNC1I2, DSE, ZFTRAF1,
KRTAP4-2, RSU1, IKBKB, CCNC, TBR1, PRG2, CAPN2, SPTBN2, MBD4, SAMD13, ZNF593, PRX, C5AR1, MAP1A, TSEN54, FPGT, TAC4, FAT3, ISM2, PRKAB1, ZSCAN25, UTP25, SFRP4, DLEU7, KCNH3,
LIMS1, QRFPR, KLHL23, OR1E1, FKBP4, TCEANC, TBCK, NSUN6, ZKSCAN5, BRD8, ANKRD44, C1QTNF1, SYCP2L, TM4SF1, MAL2, NR3C1, PDE3B, IGFBPL1, DTHD1, CBLIF, KCNIP1, KCTD20, FAM229B, ALG1L2, PLAG1,
HORMAD1, MPPED2, CLEC14A, FFAR3, ITPRIP, PLA2G6, CDKL5, SHCBP1L, TLE5, SLC9B1, NGFR, SCUBE1, CFAP91, YTHDC2, KCNE2, MIA2, IGLV3-22, SMDT1, MAMSTR, DHX38, HAPLN1, DAPK2, KHDRBS3, EIF2B2, CDK11A,
PLLP, ECM1, GNLY, MPO, HAUS6, DKFZp434P228, KCNJ11, SAMD7, LNX2, VDAC2, TTC21B, FAR2, ECHDC1, C10orf55, SPEF2, GEMIN6, GNL3, QRICH1, GLRX5, RNF182, DTX3L, MYL12B, HMGCR, PLEKHH1, ATF3,
CTSD, RFXANK, CEACAM4, NR3C2, CTNNBIP1, TOMM7, HSD17B1, RAMAC, CCR6, OR2G6, LEKR1, BSND, PHF24, MAPK3, WDR43, CLEC11A, H1-0, TSPAN1, ZNF740, PRELID3A, SIGLEC14, TUSC2, SCRN3, GYPA, ZCCHC18
